MP_ABNORMAL_INCUS_SHORT_PROCESS_MORPHOLOGY
Mus musculus, MSigDB 2026.2.Mm, Mammalian Phenotype Ontology

any structural anomaly of the short limb (crus) of the incus that fits into a depression (fossa incudis) in the epitympanic recess; it is attached to the cavity wall by the posterior incudal ligament

Exact source: MP:0030394

Members (5):
Chd7 Dlx2 Ednra Fgfr1 Pou3f3
